Disease: central nervous system lymphoma
Species: Rattus norvegicus
Database: Alliance of Genome Resources disease annotations
Description: A hematologic cancer that has material basis in lymphoma located in central nervous system.
Identifier: DOID:3234
Synonyms: microglioma; PCNSL; primary central nervous system lymphoma; primary CNS lymphoma
Parent terms: is a lymphoma; is a central nervous system hematologic cancer
Evidence codes: IEA electronic annotation

Associated genes (4):
- Btk (Bruton tyrosine kinase): implicated via orthology, IEA based on BTK (Hsa)
- Cd79b (CD79b molecule): implicated via orthology, IEA based on CD79B (Hsa)
- Il10 (interleukin 10): implicated via orthology, IEA based on IL10 (Hsa)
- Myd88 (MYD88, innate immune signal transduction adaptor): implicated via orthology, IEA based on MYD88 (Hsa)
